Gene set: Dental pulp necrosis
Species: Homo sapiens
Database: Harmonizome dataset DISEASES Text-mining Gene-Disease Association Evidence Scores 2025
Set type: disease
Association: gene-disease associations from automated text-mining of biomedical literature
Measurement: association by text-mining

Genes (110):
DSPP, DMP1, BMP2, ENG, RUNX2, BGLAP, IBSP, THY1, MCAM, FGF2, NT5E, IL1B, SP7, TGFB1, BMP7, MEPE, TNFSF11, CEMP1, TNF, NES, IL6, SPP1, FGF8, TNFRSF11B, FGF22,
FGF16, FGF6, FGF20, FGF17, FGF18, FGF5, FGF9, FGF10, FGF3, FGF7, FGF4, PTPRC, CD34, IL1A, ITGB1, CXCL8, CXCL12, AMBN, PECAM1, SSUH2, IL10, TLR4, ALPL, BMP4, FN1,
NGF, CSF3, TLR2, ALPG, PHEX, CD44, TAC1, GAPDH, SPARC, NANOG, MMP8, ALPI, IFNG, ENAM, DLX3, PAX9, ALCAM, ALPP, CTSK, CTNNB1, CD24, MMP2, NFIC, CCL2, DEFB104A,
SERPINA5, ACP5, ACTB, IL17A, MMP20, TSSK6, COL1A1, ALB, FGF13, CCK, IGF1, NGFR, ANPEP, EGF, PXDNL, PXDN, MMP9, MMP3, POU5F1, MMP1, DEFB103A, IL4, VCAM1, ITGAM, WNT3A,
INS, WNT10A, CCL5, BDNF, MYD88, PTN, GDNF, CXCR4, CAMP, DKK1
